Anemia, Hemolytic, Congenital
Homo sapiens, DisGeNET, all sources

UMLS: C0002881
Class: Disease or Syndrome

Score 0.3 or more (2):
- RHCE (Rh blood group CcEe antigens)
- RHD (Rh blood group D antigen)

Score 0.1 to 0.3 (7):
- G6PD (glucose-6-phosphate dehydrogenase)
- SPTA1 (spectrin alpha, erythrocytic 1)
- CPOX (coproporphyrinogen oxidase)
- EPB41 (erythrocyte membrane protein band 4.1)
- GYPC (glycophorin C (Gerbich blood group))
- PKLR (pyruvate kinase L/R)
- SPTB (spectrin beta, erythrocytic)

Score below 0.1, mostly text-mined (18):
ADA, DHS, GPI, SLC4A1, ATP11C, ALDOA, CD55, EPO, FOXI1, HK1, IFNG, TBX1, TPI1, NT5C3A, HAMP, CDAN1, EMSLR, RN7SL263P
